# regulation of nucleic acid-templated transcription (GO:1903506)

Organism: Caenorhabditis elegans
Source: WormEnrichr library GO Biological Process 2018
Set type: genes annotated to a Gene Ontology biological process

Genes (51):
arid-1, atf-2, athp-2, cbp-1, ceh-32, ceh-33, ceh-37, ceh-6, cep-1, ctr-9, dac-1, daf-16, dsc-1, egl-43, egl-44, eor-1, feh-1, gon-4, hbl-1, his-68, hmg-1.1, hmg-1.2, hmg-12, let-765, lim-4,
lin-48, mab-10, nhr-28, nono-1, npp-15, npp-19, npp-5, pfd-5, pop-1, pqn-80, prmt-1, prmt-5, prmt-7, prmt-9, rbr-2, sem-2, sox-2, sox-3, sox-4, spr-4, sprp-4, tbx-8, tbx-9, ttx-3, unc-4,
vab-3
